Gene set: HMCB
Species: Homo sapiens
Database: Harmonizome dataset CCLE Cell Line Gene Mutation Profiles
Set type: cell line
Association: gene-cell line associations by mutation of gene in cell line
Measurement: gene mutation by hybrid capture sequencing

Genes (79):
- AAK1 (AP2 associated kinase 1)
- ACACA (acetyl-CoA carboxylase alpha)
- ADAM17 (ADAM metallopeptidase domain 17)
- ADAM28 (ADAM metallopeptidase domain 28)
- ADGRG4 (adhesion G protein-coupled receptor G4)
- AKAP12 (A-kinase anchoring protein 12)
- AKAP9 (A-kinase anchoring protein 9)
- ALPK2 (alpha kinase 2)
- BCR (BCR activator of RhoGEF and GTPase)
- BTG1 (BTG anti-proliferation factor 1)
- CACNB2 (calcium voltage-gated channel auxiliary subunit beta 2)
- CDK11B (cyclin dependent kinase 11B)
- CEP43 (centrosomal protein 43)
- CHD1 (chromodomain helicase DNA binding protein 1)
- CLTCL1 (clathrin heavy chain like 1)
- CNTN6 (contactin 6)
- CREB3L2 (cAMP responsive element binding protein 3 like 2)
- DDR2 (discoidin domain receptor tyrosine kinase 2)
- EDN1 (endothelin 1)
- EP300 (EP300 lysine acetyltransferase)
- EPHA6 (EPH receptor A6)
- EPHB6 (EPH receptor B6)
- ETV1 (ETS variant transcription factor 1)
- FANCB (FA complementation group B)
- FLI1 (Fli-1 proto-oncogene, ETS transcription factor)
- FN1 (fibronectin 1)
- GCNT2 (glucosaminyl (N-acetyl) transferase 2 (I blood group))
- GRIA3 (glutamate ionotropic receptor AMPA type subunit 3)
- GSDME (gasdermin E)
- GUCY2C (guanylate cyclase 2C)
- GUCY2F (guanylate cyclase 2F, retinal)
- HIF1A (hypoxia inducible factor 1 subunit alpha)
- HMMR (hyaluronan mediated motility receptor)
- HNF1A (HNF1 homeobox A)
- HSP90B1 (heat shock protein 90 beta family member 1)
- IGF1R (insulin like growth factor 1 receptor)
- ILK (integrin linked kinase)
- INPP5D (inositol polyphosphate-5-phosphatase D)
- ITGB4 (integrin subunit beta 4)
- ITPR2 (inositol 1,4,5-trisphosphate receptor type 2)
- KALRN (kalirin RhoGEF kinase)
- LRP2 (LDL receptor related protein 2)
- MAF (MAF bZIP transcription factor)
- MAML3 (mastermind like transcriptional coactivator 3)
- MAP3K1 (mitogen-activated protein kinase kinase kinase 1)
- MAPK14 (mitogen-activated protein kinase 14)
- MAPKAPK3 (MAPK activated protein kinase 3)
- MAPKBP1 (mitogen-activated protein kinase binding protein 1)
- MECOM (MDS1 and EVI1 complex locus)
- MSH3 (mutS homolog 3)
- NCAM1 (neural cell adhesion molecule 1)
- NPM1 (nucleophosmin 1)
- NPR1 (natriuretic peptide receptor 1)
- NUMA1 (nuclear mitotic apparatus protein 1)
- NUP214 (nucleoporin 214)
- PAX3 (paired box 3)
- PDE4DIP (phosphodiesterase 4D interacting protein)
- PGR (progesterone receptor)
- PIK3C2G (phosphatidylinositol-4-phosphate 3-kinase catalytic subunit type 2 gamma)
- PRKDC (protein kinase, DNA-activated, catalytic subunit)
- RAPGEF2 (Rap guanine nucleotide exchange factor 2)
- RARB (retinoic acid receptor beta)
- RECQL4 (RecQ like helicase 4)
- REM1 (RRAD and GEM like GTPase 1)
- SMG1 (SMG1 nonsense mediated mRNA decay associated PI3K related kinase)
- SNRK (SNF related kinase)
- SRPK2 (SRSF protein kinase 2)
- STAT1 (signal transducer and activator of transcription 1)
- STK31 (serine/threonine kinase 31)
- TAF1 (TATA-box binding protein associated factor 1)
- TGFB2 (transforming growth factor beta 2)
- TLK1 (tousled like kinase 1)
- TMEM123 (transmembrane protein 123)
- TNFRSF9 (TNF receptor superfamily member 9)
- TP53 (tumor protein p53)
- TRIM33 (tripartite motif containing 33)
- TRRAP (transformation/transcription domain associated protein)
- TTN (titin)
- ZNF521 (zinc finger protein 521)
